structural
Homo sapiens, Harmonizome dataset GeneRIF Biological Term Annotations

Set type: biological term
Association: gene-biological term associations from literature-supported statements describing functions of genes
Measurement: association by literature curation

Genes (1552):
MYO5A, RLN2, CXCR5, P2RX7, FGFR4, PDHA1, ORAI3, GJA8, CD226, FMR1, CEP72, ADSL, CAPN2, PLA2G3, ITGB1, MPO, ITGA9, GPD1, DGKZ, PIN1, PPT1, SCO2, CNP, ERCC2, BPIFA2,
APOA5, UBE3A, COL5A1, LRPPRC, VDAC2, ACO1, PTGIS, MYCN, MSH6, MID1, RAB8A, GBA1, PHF20, LMNA, SLC19A1, GJA3, NHERF1, EIF2AK2, TH, NR2E1, CGB3, LCP2, LMNB2, HINT1, FANCF,
C5AR1, SEMA3A, H2AZ2, SDHA, AHSG, FGF1, SNCB, MYBPC3, PTHLH, RNF146, BCHE, FDPS, MME, CPAP, ABI1, PRPF31, DBP, SUZ12, VEGFB, ITGA5, STIL, BROX, KCNJ13, TLR2, TNFRSF13B,
CYBB, AKAP10, SRPX2, MYBL2, CADM3, STING1, SPCS1, ABCG2, SOCS4, NRG3, BMI1, CABP1, DAO, TFRC, CST3, CR2, XPNPEP2, BTAF1, GLMN, KLKB1, CLCN1, C4BPA, MS4A1, HEXIM1, SMC6,
PECR, FST, SMAD4, RAC1, NUP98, DDX6, DCTN2, GNAQ, ETFA, VWF, TIMP3, PRPS1, KRAS, ERCC6L, SDHB, SPARC, SUMF2, CLCF1, HNF1A, POLI, SHOX, SRI, AFDN, UNC45B, CSF1R,
NCAM2, CD151, CD44, ALPP, GDF5, LGALS3BP, MAOB, PCCA, CSNK2A1, NGB, IL4, AKR1B10, KARS1, PRDM2, GNRHR, GUCY2C, POU3F4, ARHGAP26, C9, DPYS, GHRL, ACKR2, CTSB, TARBP2, RELN,
RXFP2, BRCA1, GEMIN8, GIPR, IL1B, ARF6, FFAR4, STIM2, HMGB1, RAB11FIP3, BARD1, GABRR1, DYNLL1, BAK1, ATXN1, TBX3, SSTR2, VDAC1, HIF1A, CYP46A1, RECQL, SLC26A8, NCAM1, TP53, FCN1,
ERBIN, PDK3, GJA1, PCSK9, ITGA2B, LGALS1, ITGB6, CALCRL, IGFBP3, PF4, MAP6, ITGA4, PKP4, EPHA2, CSNK1A1, ATG12, BRCA2, CLPX, PRL, BRAF, FPR3, GHR, HSF2, MMACHC, CALCA,
CKAP4, CMKLR1, GNAI1, NOTCH1, APP, NF1, SPTBN2, VIP, ENPP7, ABHD5, ALPG, DCLRE1C, NEAT1, CLDN4, NOX5, HTL, GRIN1, FBN1, PRODH, ITGB2, FPR2, BACE1, VEGFC, CRYBB2, CDK3,
CHRNA4, RAB5A, TACC3, ACE2, BAX, TAMALIN, TRAF2, COL23A1, COL1A1, MAF1, SOS1, NEK2, MCPH1, PLK1, MBD1, NFIX, PUS1, RAP1A, RUNX2, CYB561, UBE2N, CENPT, FKBP8, CFTR, HEBP2,
MYO1A, AJAP1, HLA-DRB1, NOS3, MAP3K5, RTN4, LHCGR, RASSF1, TGFBI, S100A9, C4BPB, CDSN, KIF11, CBL, HTRA1, KCNQ1, HPCA, RLN3, UHRF1, SAMHD1, ABL1, NHERF2, SEMG2, CNR1, MOCS1,
PYGM, ARF1, PNPLA2, ATP13A2, BAIAP2, CFL1, ALKBH5, ABCB1, CD1A, HDAC1, CHKA, ICAM1, GEMIN6, CUL5, NTRK2, DPY30, RAD1, APOC2, UBD, DHFR, ATXN3, TXNIP, NBEA, LGALS3, NR1I2,
CBFB, REL, TSHR, CYP21A2, NOLC1, CISD1, PLAU, SH3KBP1, PFN1, CDCP1, NPY1R, ERG, ASL, LRAT, SLC26A4, ALDOB, RARRES2, MAD1L1, CHRM1, MEN1, MT-ND1, JAG1, RHD, MT-TL1, DTNBP1,
SERPIND1, OSM, ERN2, WNT10B, LRP5, HCFC1, CP, NMNAT1, SPP1, CHRNB2, NEWENTRY, MDM2, NUMA1, C3, CSF2, OGG1, SMN2, ETHE1, EME1, INCENP, KALRN, YES1, MBP, HBA1, AS3MT,
MLYCD, GART, PASK, FZD1, PNP, CDK6, FKRP, CHST11, WDR5, PDCD6IP, VCP, IKBKB, CRYAB, AQP10, LEPR, CD4, BNIP3, KCNA4, MDM4, UBE2I, PANK3, APOA1, CRISP3, MTM1, PADI4,
TPH2, C1S, SERPINE1, NAA10, SYT1, CYP17A1, MAD2L2, SLC30A8, DDB2, UBTD2, PDIA3, EXOSC5, RNH1, AZU1, MCCC1, TIRAP, RB1, PPIL1, POLR2A, MAVS, ABCC2, SERPINF1, TPO, MBL2, TMPRSS6,
AIM2, TGFB1, ERBB4, TFB2M, ABCC1, POLL, IDO2, AHSA1, COL18A1, FUS, GUCY1B1, WDR77, TRPV2, SPTB, SLC5A5, LCK, FABP1, TNNI3, RLBP1, CRK, RETN, ACHE, TRAF6, CRYGD, NOTCH3,
PTK2, CDH1, PLA1A, RBBP6, NR0B2, ADH5, IGFBP2, FMO3, IFIT5, VIM, PIM2, BCL2L2, PMP2, TFF2, SH2D1A, TRAF1, MECOM, FAHD2A, KCNQ3, ALOX12B, LRRK2, TIMP1, CYP3A4, RACK1, KIT,
PDCD1, MMP25, DRD1, ADH1A, TNFRSF21, CORO1C, VNN2, ARRB1, GLB1, PPL, LTC4S, AGT, PROZ, SEMG1, NTRK3, BECN1, CD209, MIS12, F2RL1, IL12A, HSPB1, PTEN, LIFR, HRH3, LILRA2,
IL1RN, TRPM7, S100B, SPAST, CRHR1, BTC, MGAT1, GLA, RIGI, TNFRSF13C, RBM17, LTBP2, PLAT, HFE, ITPRID2, HHIP, RUVBL2, CLDN1, F7, SNAP25, APOB, ERO1A, PMM1, HSPA5, MPG,
MIR132, ERCC3, TRPV1, GALNT13, AGER, CXCR2, MELK, HBB, MIR17HG, NLGN4X, ADAMTSL3, SLC5A3, ITGB1BP1, VRK2, PFKFB1, RUVBL1, POMT1, USP11, IL2RA, HSP90AA1, HIF1AN, SIGLEC5, HSCB, PTPN11, RHOXF2,
TARDBP, TOP1, DMD, SRPX, PLVAP, MMP1, DNMT3B, NDRG2, NKX2-5, POLH, PDCD4, ORC1, MAPK14, KCNB1, PGK1, SFTPA1, NLRP3, VTN, PTP4A3, TLE1, MBTD1, KIF2B, AMY2A, CSTF1, AGRP,
REV1, PTH1R, ADRA1A, REV3L, MRI1, PAH, APOBEC3G, ENTPD6, SSBP1, FGG, CBX1, SOAT2, GLTP, ALDH7A1, FABP5, NLRC5, VRK3, CD81, SPAG9, HLA-A, ACE, ITGB4, LTA4H, STRAP, GALNT3,
CORIN, IL6R, SERPINA1, TSC22D4, PTGES, PGR, AP3M1, NQO2, HLA-B, EPHA1, GOLM1, CCSER1, TFAM, PPP5C, MMP12, SP1, UCHL5, TOP2A, SLC9A3, TRB, GLP1R, CBR1, S100A10, APOH, GUCY1A1,
BRD4, RAB30, RUNX1, HSPG2, PTPN14, PTGDS, PKM, EPHA4, MMP13, GDPD1, NLRP4, YBX1, ACTG1, AIRE, GJB2, FCGR1A, ARHGAP24, NNMT, NPPB, POR, DSTN, F8A1, VASP, IMPG2, AMBP,
PAX5, PDGFC, NBR1, MMP2, ALPI, ELAVL4, NEIL1, UPP2, XRCC6, ANPEP, U2AF2, TTR, GSN, RCHY1, CPN1, MYOM1, TAPBP, ISCA1, GJB1, GH1, PECAM1, CDK9, LCN1, PTPRS, CASR,
TERT, VAV2, TCN1, CALHM1, MBD5, EZR, S100A8, GALC, BTNL2, CTSE, GPAM, C9orf72, F9, XIAP, APEX1, PRSS3, ITPA, SLC22A1, AGTR2, IL6, CHMP2B, MMP3, RNASE3, MAPK3, PRDX1,
VDAC3, MSH2, H3-4, PLG, PCNA, ADIPOQ, CASP2, SLC40A1, LGI1, MAPT, AGTR1, CD276, CACNA1H, IL18R1, KCNMA1, MESD, FCER2, ESR1, PDHX, ABCA1, DRD4, NAF1, SLC4A1, SUOX, UNG,
ST3GAL5, IDO1, GTF2E2, MAD2L1, SULT1A1, GPX4, MAGI1, ALS2, PLCG1, FBXL5, TLR4, WASF1, HSPE1, UROS, SLAMF1, DOK7, HMBS, NEDD8, L3MBTL1, SIRT1, APOC3, HSD17B2, SLC8A1, AICDA, CDC34,
AHSP, RPSA, RNASEL, BIRC3, CCND3, MIP, CD28, RBBP5, FBLN5, CD46, DHX8, ARRDC4, TICAM1, CCN2, GPR183, P2RX3, S100A13, RBX1, MGMT, UTRN, RXFP3, NUCB2, JUN, CCR5, CHP1,
CPOX, ISG15, SYNE2, FURIN, GEM, GALNT8, ANKS1A, GLUD2, SRP68, KAT2B, SLC5A7, PEX7, CPT1A, SCN2A, MYC, CNTFR, VHL, FOXC1, CDK5R1, ARSA, KCNN4, RAG2, NFKBIA, GATA1, CACNA1C,
MAX, GCK, ECM1, PPEF2, CIAPIN1, VEGFA, ISCA2, TPP2, S100A7, GEMIN7, POLG, RBP4, ORM1, SLC16A1, ALDH3A1, ALPL, SLC4A4, DUSP10, EDNRA, SLC1A2, MYO5C, HTRA2, DICER1, MAP4, NR1H2,
MC4R, PPARGC1A, KCNV2, PHLPP1, CSF3, ME3, KLK7, GP1BA, SMYD2, CD1B, TNFRSF10B, MYO5B, SIX6, FEN1, GTF2B, PNPT1, MMP14, PDK1, DNMT3A, YWHAE, BBS1, SF3B4, MIR21, FKBP5, OR1G1,
CACNA2D1, HAL, CXCR4, MAPK10, THBS1, SPTA1, MGAM, PTPN13, BBS2, GORASP2, CXCL12, PABPC1, IDUA, SERPINA5, ORC6, PRMT5, RBCK1, EIF4A3, CDKN2A, CA9, CDC27, NPM1, TWIST1, DERL1, LCN2,
TERF2, GALNT12, PSMD10, CXCL14, DMC1, MSLN, F8, RS1, RO60, PKD2, KCNE1, ADAMTS13, CUL4A, TOR1A, EZH2, SLBP, RAD9A, CR1, GALK1, TOP2B, ADAMTS5, HDAC6, TRPM5, SCML2, SHBG,
MOG, ENTPD3, BICC1, CDK8, EPB41, PARK7, RTP3, TF, DES, DHX32, HTR2A, TRG, STAT3, PCDH1, RTN4R, TCF3, CCM2, MTUS1, BRD3, FCAR, RXFP1, CLPP, TBXA2R, CRP, GNAS,
DMTN, TTN, ESR2, HDC, KCNH5, NCBP2, SNCG, ACOT12, ARHGEF2, ARHGAP32, CDC45, CRHR2, A2M, NIPAL4, PTH, CASP9, FBLN1, CKB, TPPP, INSR, ACP1, HLA-DQA1, ALB, SLC9A1, GRN,
NLGN3, RXRA, HDAC4, KRT12, LARP6, ITGB7, PTK6, ATP1A2, LYN, SLURP1, EDA, BDNF, WRN, HNF4A, LRRCC1, CDK4, TAP1, RGS3, GABBR2, ITGA1, KRIT1, CASP3, MCHR2, AQP1, CD14,
ARHGEF16, SMG6, CLCN5, UBA5, FLNA, LILRB2, SLC11A1, GAST, DEFB103B, KLK6, KEAP1, NECTIN1, MADCAM1, CD207, AQP4, USH2A, MARK4, IFNG, TSC2, ATXN2, HERPUD1, MIR125B1, SLC46A1, ADRB2, OTUB1,
DRD3, NRXN1, CLIC1, ITGAV, EIF3B, SGTA, SLC2A7, PANK1, SEPTIN4, HSD17B4, PRLR, CALM1, ENG, CNTNAP2, ITGA2, SOX10, RAE1, CYB5A, SMC5, KMT2A, EIF3J, GTF2E1, RPH3A, DBH, RHOA,
FFAR2, NCBP1, TIMP2, PLAAT3, HGF, FGF2, NFE2L2, DCPS, SMPD3, MAOA, SPHK1, MASP2, SLC24A2, MYO1C, LYZ, RPA1, RP2, CFH, SDHD, MAPK11, UGDH, PEPD, TNFSF13, POT1, C6,
ATOX1, PTK2B, IL13, TPI1, CCDC88A, HPSE, EDN1, EIF5A, KLRK1, NOX1, SHANK3, SLC6A3, GAD2, CIB1, PRDX2, CBR3, CHN1, NME1, TAS2R1, PPP2R5C, ANK1, TNFRSF12A, LHB, VCL, PRKN,
PAX6, CYP2J2, PF4V1, RAB11B, TPMT, COL17A1, MX2, SH3TC2, ITGB5, PPARD, TGFBR2, SLC31A1, ACVR2B, LALBA, CETN2, ARHGEF17, HS3ST5, CCNT1, GCDH, CYBA, AR, CDC37L1, LCP1, MFN2, MTHFR,
PDCD6, HCK, MUSK, ETFB, MITF, WARS1, PRTN3, PLEKHH2, EFHC1, ABCC6, MGLL, SERPINA6, GPHN, PPIA, IDE, BAG1, OBSCN, DDB1, IL24, HTR1A, TNF, FFAR3, TPM1, ADORA1, IFNA21,
SLC1A3, SFTPC, BRD2, GPI, SF3B6, EGLN1, PARP1, SATB1, SLC25A20, IGF1, SMYD3, PRNP, FANCE, RPS13, ELN, CYP27B1, BSG, ABCA4, S100A11, SUMO2, CDKN1A, SELENON, VAV1, ALDH1B1, BPI,
INSRR, CYP2D6, ELANE, ADM, IKBKG, FCN2, TIMP4, IL18, NGF, NT5E, PANK2, PLA2G1B, TROAP, SPG7, ADAM17, CFLAR, CASP14, PYCARD, F13A1, FN1, TPT1, PITX2, TBX21, SDHAF2, GRIN2A,
CA2, CADM1, SPEN, MYO10, SOD2, COL4A4, CACNA1E, COMT, GAD1, SENP1, PHLPP2, KCNH2, CBX5, BTK, PTMA, COX17, CPB2, TYRP1, NEK9, TNFRSF11B, PSKH1, HSP90AB1, LIG4, SSRP1, RAD54B,
GTF2F1, HSPA9, CCND1, PPP1CC, SST, BID, KHDRBS1, EEF2K, LARS1, ESRRG, GZMM, KDR, CRYGS, GGCT, HRAS, MC1R, S100A4, TJP1, DOCK9, PPARA, TNFSF12, RNASE1, PAM, SLC41A1, BCAM,
B2M, UBE2V1, ILK, OCRL, MPZ, MAPK1, APOA4, OXCT1, POLRMT, RNASET2, CXCL8, AGPAT3, RET, SLC2A1, CLRN1, SOD1, H2AZ1, CYP11B2, POLK, IFIH1, NASP, NPR3, CTSH, PDGFRB, SOAT1,
SREBF1, MAP3K3, FKBP1A, CDK5RAP2, ARRB2, SLC5A1, TIA1, ITSN2, EBF1, ENPP2, FERMT1, ADAMTS4, CHRM3, DNLZ, EPB41L3, IGF1R, TLR9, ABI2, PMP22, LMNB1, COL2A1, CERT1, COL3A1, MYOC, CACNA1F,
TRIM5, PLP1, UQCRH, CD2, TDG, MET, HSD3B1, ARSB, IFNA2, CENPA, ALDH3A2, DDAH1, XRCC1, SMN1, PLCB3, DEK, HRK, HRH4, SF3B1, PINK1, TJP2, PSEN2, TNNC1, REG1A, APC,
CRYAA, CDC42, CTCF, ARRDC3, LIF, CHD4, NAGA, ERBB3, TFPI, DEFA5, CXCR3, APLNR, RGN, ADA2, PLAUR, ATG5, TRAF3, MYH2, NR3C2, NUCB1, TEAD2, CRYBA1, MED25, SIL1, DAXX,
BST2, WWC1, NPHS1, VIPR1, OXT, ITM2B, FMO2, CDH2, UBE2G2, PRDX6, EXO1, ALDH2, INS, MIF, LMO2, NEIL2, NBN, GRB2, ATRX, MUC2, PACSIN1, PYY, MED1, NR5A2, PKN2,
LGALS7, WNT3A, RPE65, ATP7B, CYCS, CAV1, SYNM, HUWE1, DNMT1, TAL1, MYD88, TLN2, CGNL1, SNW1, GP6, PLAA, PSENEN, CACNA1S, CACNG2, FOXO6, RAB3B, EMD, F2, SAA1, ACSL6,
CKMT2, UGT1A1, SLC22A2, GNE, APOE, F11, NUP214, HPX, SERPINA12, CD38, TNFSF13B, HBA2, C5, CTSD, ZNF217, ANXA2, GBP1, PRLHR, SLC4A7, ARHGEF1, MT-ATP6, MALT1, SFTPB, VCAM1, ERBB2,
CALR, CPEB1, LY96, CWC22, ETF1, CD247, DSG1, RAD51, RGS4, MX1, JAK1, PIK3CA, MYL9, OLR1, SEPTIN12, NLRP10, CNOT2, AGXT, CLDN3, TP63, TCN2, AURKA, ADORA2A, DISC1, STEAP1B,
LGALS9, EIF4E, IL22, FOXP3, TIGAR, PSIP1, LYL1, DLD, LRP4, SCN5A, MRE11, IRF5, TG, MCAM, RUNX1T1, ITGB3, SEPSECS, ALKBH3, CD177, FKBP4, GAPDH, ZRANB3, ZAP70, TNFRSF1A, WDR35,
HTT, ETV6, PNLIPRP2, CCDC80, CNGA3, AQP2, MT-TI, DKK2, PEX19, HSPD1, QPCT, IAPP, CD36, HYAL1, KCNMB4, GSTA1, NXF1, PRKCD, MUS81, PRKD1, TSPY1, CLTC, HNF1B, CDK5R2, JAK3,
TAP2, DUSP13B, SNRPA, SHH, CTF1, F10, FGFR2, MMP9, CSK, GLUD1, CLIP1, HCN4, STMN1, MUC1, MASP1, POU5F1, HAVCR2, SSB, EDC3, MCCC2, PIGR, GRM2, ARAP3, PAWR, BCL2,
MYO7A, COTL1, SCN9A, SLC30A5, TNRC6A, JAK2, MDC1, HTRA3, NR3C1, GABBR1, ATM, EPB41L2, CHEK2, IL6ST, SNCA, LRP6, XRCC4, COPS5, SERPINA10, FGA, EGFR, RHCE, HP, CNR2, G6PD,
TAGLN, BCL2L1, SLC11A2, SIRPA, ICOSLG, NAT2, IFNB1, CEBPB, DRD5, LRP1, SLC18A2, PSEN1, ATL3, CYP2A13, SRC, PARL, VRK1, RHO, DBI, CYP1B1, SRR, C1R, PRKAR1A, CASP7, TIGIT,
ALKBH2, PROS1, DROSHA, KIN, CHRNA7, INSL3, EFEMP2, CDK5, PCOLCE, XPO1, ACVRL1, MTTP, C4A, SIGLEC7, SIAH1, STAR, FCER1G, LAT2, SNRNP200, HUS1, PSMC2, SLC16A2, STIM1, FH, OGT,
TPX2, POLB
